VIS1 (Homo sapiens): relations recorded in MSigDB transcription factor motif sets

VIS1 has its expression controlled by CDX2; CREB1; DDIT3; E4F1; FOXC1; FOXD3; FOXF2; FOXJ1; FOXN1; FOXO1; FOXO3; FOXO4; GTF2A1; GTF2A2; HNF1A; HNF4A; HSF1; HSF2; KAT2B; LEF1; MAZ; MECOM; MYB; MYOD1; MYOG.
VIS1 has its expression controlled by NKX2-1; NR1H4; NR3C1; NRF1; PITX2; POU2F1; PPARA; RXRA; SF1; SMAD3; SP1; SPZ1; SRF; TEAD1; TEF; VDR; VSX1.